# MYOD1 (myogenic differentiation 1) (part 7 of 9)

Organism: Homo sapiens
Source: GTRD 20.06
Method: at least one ChIP-seq meta-cluster of the factor in the promoter, -1000 to +100 bp from the transcription start site

Bound genes, continued:
MIR4482, MIR4487, MIR4492, MIR4497, MIR449C, MIR4500HG, MIR4503, MIR4505, MIR4512, MIR4515, MIR4519, MIR4521, MIR4522, MIR4525, MIR4530, MIR4531, MIR4536-1, MIR4540, MIR455, MIR4632, MIR4634, MIR4638, MIR4639, MIR4643, MIR4646,
MIR4652, MIR4661, MIR4663, MIR4664, MIR4665, MIR4668, MIR4669, MIR4672, MIR4674, MIR4676, MIR4681, MIR4696, MIR4710, MIR4715, MIR4716, MIR4727, MIR4729, MIR4733, MIR4733HG, MIR4734, MIR4739, MIR4746, MIR4754, MIR4757, MIR4759,
MIR4767, MIR4778, MIR4780, MIR4787, MIR4795, MIR4799, MIR486-2, MIR4999, MIR5008, MIR5087, MIR5091, MIR5093, MIR5186, MIR5188, MIR545, MIR548A2, MIR548AG2, MIR548AL, MIR548AQ, MIR548AW, MIR548D1, MIR548F1, MIR548G, MIR548H3, MIR548XHG,
MIR548Z, MIR550B1, MIR556, MIR5587, MIR5588, MIR5589, MIR5680, MIR5681A, MIR5684, MIR5687, MIR5693, MIR5695, MIR5696, MIR5700, MIR5708, MIR5739, MIR574, MIR575, MIR5787, MIR584, MIR587, MIR589, MIR596, MIR600HG, MIR602,
MIR604, MIR605, MIR606, MIR6068, MIR607, MIR6075, MIR6077, MIR608, MIR6081, MIR6089, MIR609, MIR6090, MIR6124, MIR616, MIR6165, MIR629, MIR634, MIR638, MIR646, MIR647, MIR648, MIR6500, MIR6507, MIR6508, MIR6512,
MIR657, MIR670HG, MIR6720, MIR6750, MIR6753, MIR6769A, MIR6775, MIR6777, MIR6780A, MIR6781, MIR6790, MIR6792, MIR6816, MIR6818, MIR6821, MIR6825, MIR6827, MIR6853, MIR6856, MIR6860, MIR6876, MIR6877, MIR6880, MIR6881, MIR6892,
MIR7-3, MIR7-3HG, MIR7106, MIR7155, MIR759, MIR760, MIR762HG, MIR7845, MIR7848, MIR7852, MIR7854, MIR7974, MIR8055, MIR8064, MIR8066, MIR8073, MIR8078, MIR9-1HG, MIR9-3HG, MIR924, MIR924HG, MIR933, MIR942, MIR95, MIR9500,
MIR99AHG, MIRLET7A2, MIRLET7I, MIRLET7IHG, MIS12, MIS18BP1, MISFA, MISO1, MISP3, MITD1, MITF, MIX23, MKI67, MKKS, MKLN1, MKLN1-AS, MKNK1, MKNK2, MKRN1, MKRN2, MKRN3, MKRN7P, MKS1, MKX, MLANA,
MLC1, MLEC, MLECP1, MLF1, MLF1-DT, MLF2, MLH1, MLIP-IT1, MLKL, MLLT1, MLLT10, MLLT3, MLLT6, MLPH, MLST8, MLX, MLXIP, MLXIPL, MLYCD, MMAB, MMACHC, MMADHC, MMD, MMD2, MME,
MMEL1, MMGT1, MMP11, MMP14, MMP15, MMP16, MMP17, MMP19, MMP2, MMP21, MMP23B, MMP24, MMP24OS, MMP25, MMP26, MMP28, MMP3, MMP7, MMP8, MMP9, MMRN2, MMS19, MMS22L, MMUT, MN1,
MNAT1, MND1, MNMIP1, MNS1, MNT, MNX1, MOAP1, MOB1A, MOB1B, MOB2, MOB3A, MOB3B, MOB3C, MOB4, MOCOS, MOCS1, MOCS2, MOCS2-DT, MOCS3, MOGAT1, MOGAT3, MOGS, MOK, MON1A, MON1B,
MON2, MORC2, MORC3, MORC4, MORF4L1, MORF4L2, MORN1, MORN2, MORN3, MORN4, MORN5, MOS, MOSMO, MOSPD1, MOSPD2, MOSPD3, MOV10, MOV10L1, MOXD1, MPC1, MPC1L, MPC2, MPDU1, MPDU1-AS1, MPDZ,
MPG, MPHOSPH10, MPHOSPH6, MPHOSPH8, MPHOSPH9, MPI, MPIG6B, MPLKIP, MPND, MPO, MPP1, MPP2, MPP3, MPP7, MPPE1, MPPE1P2, MPPED2, MPRIP, MPST, MPV17, MPV17L, MPV17L2, MPZ, MPZL1, MPZL3,
MR1, MRAP-AS1, MRAP2, MRAS, MRC2, MRE11, MREG, MRFAP1, MRFAP1L1, MRFAP1L2, MRGBP, MRGPRE, MRGPRF, MRGPRF-AS1, MRGPRG-AS1, MRI1, MRLN, MRM1, MRM2, MRM3, MRNIP, MRNIP-DT, MRO, MROCKI, MROH1,
MROH3P, MROH5, MROH6, MROH7, MROH8, MRPL1, MRPL10, MRPL11, MRPL12, MRPL13, MRPL14, MRPL15, MRPL16, MRPL17, MRPL18, MRPL19, MRPL2, MRPL20, MRPL20-AS1, MRPL21, MRPL22, MRPL23, MRPL24, MRPL27, MRPL28,
MRPL2P1, MRPL3, MRPL30, MRPL32, MRPL33, MRPL34, MRPL35, MRPL36, MRPL37, MRPL38, MRPL39, MRPL4, MRPL40, MRPL41, MRPL42, MRPL43, MRPL44, MRPL45, MRPL46, MRPL47, MRPL48, MRPL49, MRPL50, MRPL51, MRPL52,
MRPL53, MRPL54, MRPL55, MRPL57, MRPL58, MRPL9, MRPS10, MRPS11, MRPS12, MRPS14, MRPS15, MRPS16, MRPS17, MRPS18A, MRPS18B, MRPS18C, MRPS2, MRPS21, MRPS21P5, MRPS22, MRPS23, MRPS24, MRPS25, MRPS26, MRPS27,
MRPS28, MRPS30, MRPS30-DT, MRPS31, MRPS31P5, MRPS33, MRPS34, MRPS35, MRPS36P3, MRPS5, MRPS6, MRPS7, MRPS9, MRPS9-AS1, MRPS9-AS2, MRRF, MRS2, MRS2P1, MRTFA, MRTFB, MRTO4, MS4A5, MS4A6E, MSANTD1, MSANTD2,
MSANTD2-AS1, MSANTD3, MSANTD4, MSC, MSC-AS1, MSGN1, MSH2, MSH3, MSH5, MSH5-SAPCD1, MSH6, MSI1, MSI2, MSL1, MSL2, MSL3, MSL3P1, MSLN, MSLNL, MSMO1, MSMP, MSN, MSR1, MSRA, MSRB1,
MSRB2, MSRB3, MSS51, MST1, MST1L, MSTO1, MSX1, MSX2, MT-ATP6, MT-ATP8, MT-CO1, MT-CO3, MT-CYB, MT-ND1, MT-ND2, MT-ND3, MT-ND4, MT-ND4L, MT-ND5, MT-ND6, MT-RNR1, MT-RNR2, MT-TA, MT-TC, MT-TE,
MT-TF, MT-TG, MT-TH, MT-TI, MT-TK, MT-TL1, MT-TL2, MT-TM, MT-TN, MT-TP, MT-TQ, MT-TR, MT-TS1, MT-TS2, MT-TT, MT-TV, MT-TW, MT-TY, MT1A, MT1E, MT1F, MT1G, MT1JP, MT1X, MT2A,
MT3, MTA1, MTA1-DT, MTA2, MTA3, MTAP, MTARC2, MTATP6P13, MTBP, MTCH1, MTCH2, MTCH2P2, MTCL1, MTCL2, MTCL3, MTCO1P20, MTCO1P23, MTCO1P58, MTCO2P20, MTCO3P12, MTCO3P2, MTCO3P44, MTCP1, MTCYBP4, MTDH,
MTDHP4, MTERF1, MTERF2, MTERF3, MTERF4, MTF1, MTF2, MTFMT, MTFR1, MTFR1L, MTFR2, MTG1, MTG2, MTHFD1, MTHFD1L, MTHFD2, MTHFD2L, MTHFR, MTHFS, MTHFSD, MTIF2, MTIF3, MTLN, MTM1, MTMR1,
MTMR10, MTMR12, MTMR14, MTMR2, MTMR3, MTMR4, MTMR7, MTMR9, MTMR9LP, MTNAP1, MTND1P15, MTND1P36, MTND1P6, MTND1P9, MTND5P11, MTNR1A, MTNR1B, MTO1, MTOR, MTPAP, MTPN, MTR, MTRES1, MTRES1P1, MTREX,
MTRF1, MTRF1L, MTRF1LP1, MTRFR, MTRR, MTSS1, MTSS2, MTTP, MTURN, MTUS1, MTUS1-DT, MTUS2, MTX1, MTX2, MTX3, MUC1, MUC12, MUC12-AS1, MUC15, MUC21, MUC4, MUC6, MUCL1, MUL1, MUS81,
MUSK, MUSTN1, MUTYH, MVB12A, MVB12B, MVD, MVK, MVP, MX1, MX2, MXD1, MXD3, MXD4, MXI1, MXRA7, MXRA8, MYADM, MYADML2, MYB, MYBBP1A, MYBL1, MYBL2, MYBPC1, MYBPC2, MYBPH,
MYBPHL, MYC, MYCBP, MYCBP2, MYCBP2-AS1, MYCBPAP, MYCL, MYCL-AS1, MYCN, MYCNUT, MYD88, MYDGF, MYEF2, MYEOV, MYF5, MYG1, MYH10, MYH11, MYH14, MYH2, MYH3, MYH7, MYH7B, MYH8, MYH9,
MYH9-DT, MYHAS, MYL1, MYL10, MYL11, MYL12-AS1, MYL12A, MYL12B, MYL2, MYL3, MYL4, MYL5, MYL6, MYL6B, MYL6B-AS1, MYL9, MYLIP, MYLK, MYLK2, MYLK3, MYMK, MYMX, MYNN, MYO10, MYO15A,
MYO15B, MYO18A, MYO18B, MYO19, MYO1B, MYO1B-AS1, MYO1C, MYO1D, MYO1E, MYO1H, MYO3B-AS1, MYO5A, MYO5B, MYO5C, MYO6, MYO7A, MYO7B, MYO9A, MYO9B, MYOCD, MYOCOS, MYOD1, MYOF, MYOG, MYOM1,
MYOM2, MYOM3, MYORG, MYOZ2, MYOZ3, MYPN, MYPOP, MYRF, MYRFL, MYRIP, MYSM1, MYT1L-AS1, MYZAP, MZF1, MZT1, MZT2A, MZT2B, N4BP1, N4BP2, N4BP2L1, N4BP2L2, NAA10, NAA15, NAA16, NAA20,
NAA25, NAA30, NAA35, NAA38, NAA40, NAA50, NAA50P2, NAA60, NAA80, NAAA, NAALAD2, NAALADL1, NAALADL2, NAB1, NAB2, NABP1, NABP2, NACA, NACA4P, NACAD, NACAP2, NACAP5, NACC1, NACC2, NADK,
NADK2, NADK2-AS1, NADSYN1, NAE1, NAF1, NAGA, NAGK, NAGLU, NAGPA, NAGPA-AS1, NAGS, NAIF1, NALCN, NALF1, NALT1, NAMPT, NAMPT-AS1, NANOS1, NANOS3, NANP, NANS, NAP1L1, NAP1L4, NAPA, NAPB,
NAPEPLD, NAPG, NAPGP1, NAPRT, NAPSB, NARF, NARF-AS2, NARS1, NARS2, NASP, NAT1, NAT10, NAT14, NAT16, NAT9, NATD1, NAV1, NAV2, NAV2-AS4, NAV2-AS5, NAV3, NAXD, NAXE, NAXEP1, NBAS,
NBEA, NBEAL1, NBEAL2, NBEAP2, NBN, NBPF1, NBPF11, NBPF12, NBPF14, NBPF15, NBPF19, NBPF25P, NBPF26, NBPF3, NBPF9, NBR1, NBR2, NCALD, NCAM1, NCAM1-AS2, NCAM2, NCAPD2, NCAPD3, NCAPG, NCAPG2,
NCAPH, NCAPH2, NCBP1, NCBP2, NCBP2AS2, NCBP2L, NCBP3, NCCRP1, NCDN, NCEH1, NCF4, NCK1, NCK1-DT, NCK2, NCKAP1, NCKAP5, NCKAP5-AS2, NCKAP5L, NCKIPSD, NCLN, NCMAP, NCOA1, NCOA2, NCOA3, NCOA4,
NCOA5, NCOA6, NCOA7, NCOR1, NCOR1P3, NCOR2, NCR3LG1, NCS1, NCSTN, NDC1, NDC80, NDE1, NDEL1, NDFIP1, NDFIP2, NDFIP2-AS1, NDNF, NDOR1, NDRG1, NDRG2, NDRG3, NDRG4, NDST1, NDST2, NDST3,
NDST4, NDUFA1, NDUFA10, NDUFA11, NDUFA12, NDUFA13, NDUFA2, NDUFA3, NDUFA3P2, NDUFA5, NDUFA6, NDUFA6-DT, NDUFA7, NDUFA8, NDUFA9, NDUFAB1, NDUFAB1P1, NDUFAF1, NDUFAF2, NDUFAF3, NDUFAF4, NDUFAF5, NDUFAF6, NDUFAF7, NDUFAF8,
NDUFB1, NDUFB10, NDUFB1P2, NDUFB2, NDUFB2-AS1, NDUFB3, NDUFB4, NDUFB4P8, NDUFB5, NDUFB6, NDUFB7, NDUFB8, NDUFB9, NDUFC1, NDUFC2, NDUFC2-KCTD14, NDUFS1, NDUFS2, NDUFS3, NDUFS4, NDUFS5, NDUFS6, NDUFS7, NDUFS8, NDUFV1,
NDUFV1-DT, NDUFV2, NDUFV2-AS1, NDUFV3, NEAT1, NEB, NECAB1, NECAB2, NECAB3, NECAP1, NECAP2, NECTIN1, NECTIN1-AS1, NECTIN2, NECTIN3, NECTIN4, NEDD1, NEDD4, NEDD4L, NEDD8, NEDD8-MDP1, NEDD9, NEFH, NEFHP1, NEFL,
NEFM, NEGR1, NEIL1, NEIL2, NEIL3, NEK1, NEK10, NEK11, NEK2, NEK2-DT, NEK3, NEK4, NEK5, NEK6, NEK7, NEK8, NEK9, NELFA, NELFB, NELFCD, NELFE, NELL1, NEMF, NEMP1, NEMP2,
NEMP2-DT, NENF, NENFP3, NEO1, NEPRO-AS1, NES, NET1, NETO2, NEU1, NEU2, NEU3, NEU4, NEURL1, NEURL1B, NEURL2, NEURL3, NEURL4, NEUROD1, NEUROD2, NEUROD6, NEUROG2, NEUROG2-AS1, NEXN, NF1, NF2,
NFASC, NFAT5, NFATC1, NFATC2, NFATC2IP, NFATC3, NFATC4, NFE2, NFE2L1, NFE2L1-DT, NFE2L2, NFE2L3, NFE4, NFIA, NFIA-AS1, NFIA-AS2, NFIB, NFIB-AS1, NFIC, NFIL3, NFIX, NFKB1, NFKB2, NFKBIA, NFKBIB,
NFKBID, NFKBIL1, NFKBIZ, NFRKB, NFS1, NFU1, NFX1, NFXL1, NFYA, NFYB, NFYC, NGDN, NGEF, NGF, NGFR, NGFR-AS1, NGLY1, NGRN, NHEJ1, NHERF2, NHLH2, NHLRC1, NHLRC2, NHLRC3, NHLRC4,
NHP2, NHSL1, NHSL3, NIBAN2, NIBAN3, NICN1, NICOL1, NID2, NIF3L1, NIFK, NIFK-AS1, NIFKP9, NIM1K, NIN, NINJ1, NINJ2, NINJ2-AS1, NINL, NIP7, NIPA1, NIPA2, NIPAL1, NIPAL3, NIPAL4, NIPBL,
NIPSNAP1, NIPSNAP2, NIPSNAP3A, NIPSNAP3B, NISCH, NIT1, NIT2, NKAIN1, NKAIN2, NKAIN3, NKAIN4, NKAP, NKAPD1, NKD1, NKD2, NKG7, NKILA, NKIRAS1, NKIRAS2, NKPD1, NKRF, NKTR, NKX1-1, NKX2-1, NKX2-3,
NKX2-5, NKX2-6, NKX3-1, NKX3-2, NKX6-1, NLE1, NLGN1, NLGN2, NLK, NLN, NLRC5, NLRP1, NLRP10, NLRP11, NLRP12, NLRP14, NLRP3, NLRP5, NLRX1, NMB, NMBR, NMD3, NME1, NME1-NME2, NME2,
NME3, NME4, NME6, NME7, NME9, NMI, NMNAT1, NMNAT2, NMNAT3, NMRAL1, NMRK1, NMRK2, NMS, NMT1, NMT2, NMU, NMUR1, NNMT, NNT, NOA1, NOAZFP, NOB1, NOC2L, NOC3L, NOC4L,
NOCT, NOD1, NOD2, NODAL, NOG, NOL10, NOL11, NOL12, NOL3, NOL4, NOL4L, NOL4L-DT, NOL6, NOL7, NOL8, NOL9, NOLC1, NOM1, NOMO1, NOMO2, NOMO3, NONO, NOP10, NOP14, NOP16,
NOP2, NOP53, NOP53-AS1, NOP56, NOP58, NOP9, NOPCHAP1, NORAD, NOS1AP, NOS2P3, NOS3, NOSIP, NOTCH1, NOTCH2P1, NOTUM, NOVA1, NOVA1-DT, NOVA2, NOX4, NOX5, NOXA1, NOXO1, NPAP1P4, NPAS1, NPAS2,
NPAS3, NPAS4, NPAT, NPBWR2, NPC1, NPC2, NPDC1, NPEPPS, NPEPPSP1, NPFFR1, NPHP1, NPHP3, NPHP3-ACAD11, NPHP4, NPHS1, NPIPB2, NPL, NPLOC4, NPM1, NPM1P23, NPM1P40, NPM1P48, NPM2, NPM3, NPNT,
NPPA, NPPB, NPPC, NPR1, NPR2, NPR3, NPRL2, NPRL3, NPSR1-AS1, NPTN, NPTX1, NPTX2, NPTXR, NPW, NPY1R, NQO1, NQO1-DT, NQO2, NQO2-AS1, NR0B1, NR1D1, NR1D2, NR1H2, NR1H3, NR1I2,
NR1I3, NR2C1, NR2C2, NR2C2AP, NR2E1, NR2E3, NR2F1, NR2F1-AS1, NR2F2, NR2F2-AS1, NR2F6, NR3C1, NR3C2, NR4A1, NR4A2, NR4A3, NR5A2, NR6A1, NRAD1, NRAP, NRARP, NRAS, NRAV, NRBF2, NRBP1,
NRBP2, NRCAM, NRDC, NRDE2, NREP, NREPP1, NREPP2, NRF1, NRG1, NRG1-IT3, NRG2, NRG3, NRG4, NRGN, NRIP1, NRIP2, NRIP3, NRIP3-DT, NRK, NRL, NRM, NRN1, NRN1L, NRP1, NRP2,
NRROS, NRSN1, NRSN2, NRSN2-AS1, NRXN1, NRXN2, NRXN3, NSA2, NSD1, NSD2, NSD3, NSDHL, NSF, NSFL1C, NSG1, NSG2, NSL1, NSMAF, NSMCE1, NSMCE1-DT, NSMCE2, NSMCE3, NSMCE4A, NSMF, NSRP1,
NSUN2, NSUN3, NSUN4, NSUN5, NSUN6, NSUN7, NT5C, NT5C1A, NT5C2, NT5C3A, NT5C3B, NT5DC1, NT5DC2, NT5DC3, NT5E, NT5M, NTAN1, NTAN1P1, NTAN1P3, NTAQ1, NTF3, NTF4, NTHL1, NTM, NTM-AS3,
NTMT1, NTMT2, NTN1, NTN3, NTN4, NTNG1, NTNG2, NTPCR, NTRK1, NTRK2, NTRK3, NTRK3-AS1, NTSR1, NUAK1, NUB1, NUBP1, NUBP2, NUBPL, NUCB1, NUCB2, NUCKS1, NUCLEOLIN, NUDC, NUDCD1, NUDCD2,
NUDCD3, NUDT1, NUDT10, NUDT11, NUDT13, NUDT14, NUDT15, NUDT16, NUDT16-DT, NUDT16L1, NUDT17, NUDT18, NUDT19, NUDT19P4, NUDT19P5, NUDT2, NUDT21, NUDT22, NUDT3, NUDT4, NUDT5, NUDT6, NUDT7, NUDT8, NUDT9,
NUF2, NUFIP1, NUFIP2, NUMA1, NUMBL, NUP107, NUP133, NUP153, NUP155, NUP160, NUP188, NUP205, NUP210P1, NUP214, NUP35, NUP37, NUP42, NUP43, NUP50, NUP50-DT, NUP54, NUP58, NUP62, NUP85, NUP88,
NUP93, NUP93-DT, NUP98, NUS1, NUSAP1, NUTF2, NUTM1, NUTM2A-AS1, NUTM2B-AS1, NVL, NXF1, NXN, NXNL2, NXPE2, NXPE3, NXPE4, NXPH1, NXPH2, NXPH3, NXPH4, NXT1, NXT2, NYAP1, NYAP2, NYNRIN,
OAF, OARD1, OAS2, OAS3, OASL, OAT, OAZ1, OAZ2, OAZ3, OBI1, OBSCN, OBSCN-AS1, OBSL1, OC90, OCA2, OCEL1, OCIAD1, OCIAD2, OCLN, OCRL, OCSTAMP, ODAD1, ODAD2, ODAD3, ODAD4,
ODC1, ODF2, ODF2L, ODR4, OFD1, OGA, OGDH, OGDHL, OGFOD1, OGFOD2, OGFOD3, OGFR, OGFR-AS1, OGFRL1, OGG1, OGT, OIP5, OIP5-AS1, OLA1, OLA1P2, OLFM1, OLFM2, OLFM3, OLFML2A, OLFML2B,
OLFML3, OLIG1, OLMALINC, OLR1, OMA1, ONECUT1, ONECUT2, OOEP, OOEPP2, OOSP1P1, OPA1, OPA3, OPCML, OPHN1, OPLAH, OPN1LW, OPN3, OPRD1, OPRL1, OPRM1, OPTN, OR10AE3P, OR13D3P, OR1F2P, OR1X1P,
OR2B11, OR2S1P, OR51B4, OR51C1, OR51F1, OR51H1, OR52J2P, OR52M2P, OR56B1, OR5AO1P, OR5G3, OR5G5P, OR5J7P, OR5P3, OR6C1, OR6M2P, OR7A5, OR8X1P, OR9A2, OR9A3P, ORAI1, ORAI3, ORC1, ORC2, ORC3,
ORC4, ORC5, ORC6, ORMDL1, ORMDL2, ORMDL3, OS9, OSBP, OSBP2, OSBPL10, OSBPL10-AS1, OSBPL11, OSBPL1A, OSBPL3, OSBPL5, OSBPL6, OSBPL7, OSBPL8, OSBPL9, OSCAR, OSCP1, OSER1, OSER1-DT, OSGEP, OSGEPL1,
OSGEPL1-AS1, OSGIN1, OSGIN2, OSMR, OSR1, OSR2, OST4, OSTC, OSTCP2, OSTF1, OSTM1, OSTM1-AS1, OTOA, OTOF, OTOG, OTOP2, OTOS, OTP, OTUB1, OTUB2, OTUD1, OTUD3, OTUD4, OTUD5, OTUD6B,
OTUD6B-AS1, OTUD7A, OTUD7B, OTULIN, OTULIN-DT, OTULINL, OTX1, OTX2-AS1, OVCA2, OVOL1-AS1, OVOL2, OVOL3, OVOS2P, OXA1L, OXA1L-DT, OXCT1, OXCT2, OXCT2P1, OXER1, OXGR1, OXLD1, OXNAD1, OXR1, OXSM, OXSR1,
OXTR, P2RX1, P2RX2, P2RX4, P2RX5, P2RX5-TAX1BP3, P2RX6, P2RX7, P2RY1, P2RY10, P2RY2, P2RY6, P3H1, P3H2, P3H2-AS1, P3H3, P3H4, P4HA1, P4HA2, P4HA3, P4HB, P4HTM, PA2G4, PAAF1, PABIR1,
PABIR2, PABIR3, PABPC1, PABPC1L, PABPC4, PABPC5, PABPC5-AS1, PABPN1, PABPN1L, PACC1, PACRG, PACRG-AS1, PACRG-AS2, PACRG-AS3, PACRGL, PACS1, PACS2, PACSIN1, PACSIN2, PACSIN3, PADI1, PADI2, PADI6, PAF1, PAFAH1B1,
PAFAH1B2, PAFAH1B3, PAFAH2, PAG1, PAH, PAICS, PAIP1, PAIP2, PAIP2B, PAK1, PAK2, PAK3, PAK4, PAK5, PAK6-AS1, PALB2, PALD1, PALLD, PALM, PALM2, PALM2AKAP2, PALM2AKAP2-AS1, PALM3, PALMD, PALS1,
PALS2, PAM, PAM16, PAMR1, PAN2, PAN3, PANDAR, PANK1, PANK1-AS1, PANK2, PANK3, PANK4, PANO1, PANX1, PANX2, PAOX, PAPOLA, PAPOLG, PAPPA, PAPSS1, PAPSS2, PAQR3, PAQR4, PAQR5, PAQR5-DT,
PAQR8, PAQR9, PAQR9-AS1, PARAIL, PARD3, PARD3B, PARD6A, PARD6B, PARD6G, PARD6G-AS1, PARG, PARGP1, PARK7, PARL, PARLP1, PARM1, PARN, PARP1, PARP10, PARP11, PARP12, PARP14, PARP15, PARP16, PARP2,
PARP3, PARP4, PARP6, PARP8, PARP9, PARPBP, PARS2, PARVA, PARVB, PARVG, PASK, PATJ, PATL1, PATL1-DT, PATL2, PATZ1, PAWR, PAWRP1, PAX2, PAX3, PAX5, PAX6, PAX7, PAX8, PAX9,
PAXBP1, PAXBP1-AS1, PAXIP1, PAXIP1-DT, PBDC1, PBK, PBLD, PBRM1, PBX1, PBX1-AS1, PBX2, PBX3, PBX4, PBXIP1, PC, PCA3, PCAT19, PCAT7, PCBD1, PCBD2, PCBP1, PCBP1-AS1, PCBP2, PCBP3, PCBP4,
PCCA, PCCB, PCDH1, PCDH10, PCDH10-DT, PCDH15, PCDH18, PCDH19, PCDH7, PCDH8, PCDH9, PCDHAC1, PCDHAC2, PCDHB1-AS1, PCDHB11, PCDHB14, PCDHB3, PCDHB5, PCDHB6, PCDHB9, PCDHGA11, PCDHGA2, PCDHGA3, PCDHGA9, PCDHGB1,
PCDHGB7, PCDHGC3, PCDHGC4, PCDHGC5, PCED1A, PCED1B, PCED1B-AS1, PCF11, PCGF1, PCGF2, PCGF3, PCGF3-AS1, PCGF3-AS2, PCGF5, PCGF6, PCID2, PCIF1, PCK2, PCLAF, PCLO, PCM1, PCMT1, PCMTD1, PCMTD2, PCNA,
PCNP, PCNT, PCNX1, PCNX2, PCNX3, PCNX4, PCNX4-DT, PCOLCE, PCOLCE-AS1, PCOLCE2, PCOTH, PCP4, PCSK1, PCSK2, PCSK4, PCSK5, PCSK6, PCSK6-AS1, PCSK7, PCTP, PCYOX1, PCYOX1L, PCYT1A, PCYT2, PDAP1,
PDCD1, PDCD10, PDCD11, PDCD1LG2, PDCD2, PDCD2L, PDCD2P1, PDCD4, PDCD5, PDCD6, PDCD6IP, PDCD6IPP2, PDCD7, PDCL, PDCL3, PDE11A, PDE1A, PDE1B, PDE1C, PDE2A, PDE2A-AS1, PDE3A, PDE3B, PDE4A, PDE4B,
PDE4C, PDE4D, PDE4D-AS1, PDE4DIP, PDE4DIPP6, PDE5A, PDE6A, PDE6B, PDE6D, PDE6G, PDE7A, PDE7B, PDE7B-AS1, PDE8A, PDE8B, PDE9A, PDF, PDGFA, PDGFA-DT, PDGFB, PDGFC, PDGFD, PDGFRA, PDGFRB, PDGFRL,
PDHA1, PDHA1P1, PDHB, PDHX, PDIA2, PDIA3, PDIA4, PDIA5, PDIA6, PDIK1L, PDK1, PDK1P2, PDK2, PDK3, PDK4, PDLIM1, PDLIM1P4, PDLIM2, PDLIM3, PDLIM4, PDLIM5, PDLIM7, PDP1, PDP2, PDPK1,
PDPN, PDPR, PDPR2P, PDRG1, PDS5A, PDS5B, PDSS1, PDSS2, PDXDC1, PDXDC2P, PDXDC2P-NPIPB14P, PDXK, PDXP, PDXP-DT, PDYN-AS1, PDZD11, PDZD2, PDZD7, PDZD8, PDZD9, PDZK1, PDZK1IP1, PDZPH1P, PDZRN3, PEA15,
PEAK1, PEAK3, PEAR1, PEBP1, PEBP4, PEBP4-AS1, PECAM1, PECR, PEDS1, PEDS1-UBE2V1, PEF1, PELATON, PELI1, PELI2, PELI3, PELO, PELO-AS1, PELP1, PELP1-DT, PEMT, PENK, PENK-AS1, PEPD, PER1, PER2,
PER3, PERP, PES1, PET100, PET117, PEX1, PEX10, PEX11A, PEX11B, PEX11G, PEX12, PEX13, PEX14, PEX16, PEX19, PEX2, PEX26, PEX3, PEX39, PEX5, PEX5L, PFAS, PFDN1, PFDN2, PFDN4,
PFDN5, PFDN6, PFKFB2, PFKFB3, PFKFB3-AS1, PFKFB4, PFKL, PFKM, PFKP, PFN1, PFN2, PFN4, PGA3, PGA5, PGAM1, PGAM1P11, PGAM2, PGAM3P, PGAM5, PGAP1, PGAP2, PGAP3, PGAP4, PGBD1, PGBD2,
PGBD3P4, PGBD4, PGBD5, PGCKA1, PGD, PGF, PGGHG, PGGT1B, PGK1, PGLS, PGLS-DT, PGLYRP2, PGM1, PGM2, PGM2L1, PGM3, PGM5, PGM5P2, PGM5P3-AS1, PGP, PGPEP1, PGPEP1L, PGR, PGRMC2, PGS1,
PHACTR1, PHACTR2, PHACTR3, PHACTR4, PHAF1, PHAX, PHB1, PHB2, PHC1, PHC2, PHC3, PHETA1, PHEX-AS1, PHF1, PHF10, PHF11, PHF12, PHF13, PHF14, PHF19, PHF2, PHF20, PHF20L1, PHF21A, PHF21B,
PHF23, PHF24, PHF3, PHF5A, PHF6, PHF7, PHF8, PHGDH, PHIP, PHKA1, PHKB, PHKG1, PHKG2, PHLDA1, PHLDA1-AS1, PHLDA2, PHLDA3, PHLDB1, PHLDB2, PHLDB3, PHLPP1, PHLPP2, PHOSPHO1, PHOSPHO2, PHPT1,
PHRF1, PHTF1, PHTF2, PHYH, PHYHD1, PHYHIP, PHYHIPL, PHYKPL, PI15, PI4K2A, PI4K2B, PI4KA, PI4KB, PIANP, PIAS1, PIAS2, PIAS3, PIAS4, PIBF1, PICALM, PICART1, PICK1, PID1, PIDD1, PIERCE1,
PIERCE2, PIEZO1, PIF1, PIGA, PIGB, PIGBOS1, PIGC, PIGF, PIGG, PIGH, PIGK, PIGL, PIGM, PIGN, PIGO, PIGO-AS1, PIGP, PIGQ, PIGS, PIGT, PIGU, PIGV, PIGW, PIGX, PIGZ,
PIH1D1, PIH1D2, PIK3AP1, PIK3C2A, PIK3C2B, PIK3C3, PIK3CA, PIK3CA-DT, PIK3CB, PIK3CD, PIK3CD-AS2, PIK3IP1, PIK3R1, PIK3R2, PIK3R3, PIK3R4, PIKFYVE, PILRB, PIM1, PIM2, PIM3, PIMREG, PIN1, PIN1-DT, PIN4,
PINK1, PINLYP, PINX1, PIP4K2A, PIP4K2B, PIP4K2C, PIP4P1, PIP4P2, PIP5K1A, PIP5K1B, PIP5K1C, PIP5KL1, PIPOX, PIR, PIRAT1, PISD, PITHD1, PITPNA, PITPNA-AS1, PITPNB, PITPNC1, PITPNM1, PITPNM2, PITPNM3, PITRM1,
PITX1, PITX1-AS1, PITX2, PITX3, PIWIL2, PIWIL4, PIWIL4-AS1, PJA1, PJA2, PJVK, PKD1, PKD1-AS1, PKD1L1, PKD1L2, PKD1P3, PKD1P6, PKD2, PKD2L1, PKD2L2, PKDCC, PKHD1, PKIA, PKIA-AS1, PKIB, PKIG,
PKM, PKMP3, PKMYT1, PKN2, PKN3, PKNOX1, PKNOX2, PKNOX2-DT, PKP1, PKP3, PKP4, PKP4-AS1, PLA2G12A, PLA2G12B, PLA2G15, PLA2G2C, PLA2G2D, PLA2G2F, PLA2G3, PLA2G4B, PLA2G4C, PLA2G4D, PLA2G4E-AS1, PLA2G6, PLA2G7,
PLAA, PLAAT1, PLAAT3, PLAAT4, PLAAT5, PLAC1, PLAC8, PLAC9, PLAG1, PLAGL1, PLAGL2, PLAT, PLAU, PLAUR, PLB1, PLBD1, PLBD1-AS1, PLBD2, PLCB2, PLCB3, PLCB4, PLCD1, PLCD3, PLCD4, PLCE1,
PLCE1-AS1, PLCG1, PLCG1-AS1, PLCL1, PLCL2, PLCXD1, PLCXD2, PLD1, PLD2, PLD3, PLD4, PLD6, PLEC, PLEK2, PLEKHA1, PLEKHA2, PLEKHA3, PLEKHA4, PLEKHA5, PLEKHA6, PLEKHA7, PLEKHA8, PLEKHA8P1, PLEKHB1, PLEKHB2,
PLEKHD1, PLEKHF1, PLEKHF2, PLEKHG1, PLEKHG2, PLEKHG3, PLEKHG4, PLEKHG4B, PLEKHG5, PLEKHG6, PLEKHG7, PLEKHH1, PLEKHH2, PLEKHH3, PLEKHJ1, PLEKHM1, PLEKHM1P1, PLEKHM2, PLEKHM3, PLEKHN1, PLEKHO1, PLEKHO2, PLEKHS1, PLG, PLGRKT,
PLIN2, PLIN3, PLIN5, PLK1, PLK2, PLK3, PLK4, PLK5, PLLP, PLOD1, PLOD2, PLOD3, PLP2, PLPBP, PLPP1, PLPP2, PLPP3, PLPP4, PLPP5, PLPP6, PLPP7, PLPPR1, PLPPR2, PLPPR3, PLPPR5,
PLRG1, PLS1, PLS3, PLSCR1, PLSCR2, PLSCR3, PLSCR4, PLTP, PLVAP, PLXDC1, PLXDC2, PLXNA1, PLXNA2, PLXNA3, PLXNA4, PLXNA4-AS2, PLXNB1, PLXNB2, PLXNB3, PLXNC1, PLXNC1-AS1, PLXND1, PM20D2, PMAIP1, PMCH,
PMEL, PMEPA1, PMF1, PMF1-BGLAP, PMFBP1, PML, PMM1, PMP22, PMPCA, PMPCB, PMS1, PMS2, PMS2CL, PMS2P3, PMS2P4, PMVK, PNCK, PNISR, PNKD, PNKP, PNLIPRP1, PNMA1, PNMA2, PNMA8A, PNMA8B,
PNMA8C, PNMT, PNN, PNN-AS1, PNO1, PNP, PNPLA1, PNPLA2, PNPLA3, PNPLA4, PNPLA5, PNPLA6, PNPLA7, PNPLA8, PNPO, PNPT1, PNRC1, PNRC1-DT, PNRC2, POC1A, POC1B-GALNT4, POC5, PODN, PODNL1, PODXL2,
POFUT1, POFUT2, POFUT3, POFUT4, POGK, POGLUT1, POGLUT2, POGLUT3, POGZ, POLA1, POLA2, POLB, POLD1, POLD2, POLD3, POLD4, POLDIP2, POLDIP3, POLE, POLE2, POLE3, POLE4, POLE4P1, POLG, POLG-DT,
POLG2, POLH, POLI, POLK, POLL, POLM, POLN, POLQ, POLR1A, POLR1B, POLR1C, POLR1E, POLR1F, POLR1G, POLR1H, POLR1HASP, POLR2B, POLR2C, POLR2D, POLR2E, POLR2F, POLR2F-AS1, POLR2G, POLR2H, POLR2I,
POLR2J, POLR2J3-UPK3BL2, POLR2J4, POLR2K, POLR2L, POLR2M, POLR3A, POLR3B, POLR3C, POLR3D, POLR3E, POLR3F, POLR3G, POLR3GL, POLR3H, POLR3K, POLRMT, POLRMTP1, POM121, POM121C, POM121L2, POMGNT1, POMGNT2, POMK, POMP,
POMT1, POMT2, POMZP3, PON1, PON2, POP1, POP4, POP5, POP7, POPDC1, POPDC1-AS1, POPDC2, POPDC3, POR, PORCN, POT1, POU1F1, POU2AF1, POU2AF3, POU2F1, POU2F2, POU2F3, POU2F3-AS1, POU3F1, POU3F2,
POU4F1, POU4F3, POU6F1, POU6F2, POU6F2-AS1, PPA1, PPA2, PPAN, PPAN-P2RY11, PPARA, PPARD, PPARG, PPARGC1A, PPARGC1B, PPAT, PPBPP2, PPCDC, PPCS, PPDPF, PPEF1, PPEF2, PPFIA1, PPFIA2, PPFIA3, PPFIA4,
PPFIBP1, PPFIBP2, PPHLN1, PPIA, PPIAP38, PPIAP45, PPIAP67, PPIAP68, PPIAP76, PPIAP81, PPIB, PPIC, PPID, PPIE, PPIF, PPIG, PPIH, PPIL1, PPIL2, PPIL3, PPIL4, PPIL6, PPIP5K2, PPL, PPM1A,
PPM1B, PPM1D, PPM1E, PPM1F, PPM1G, PPM1H, PPM1J, PPM1K, PPM1K-DT, PPM1L, PPM1M, PPM1N, PPME1, PPOX, PPP1CA, PPP1CB, PPP1CC, PPP1R10, PPP1R11, PPP1R12A, PPP1R12A-AS1, PPP1R12B, PPP1R12C, PPP1R13B, PPP1R13B-DT,
PPP1R13L, PPP1R14A, PPP1R14B, PPP1R14B-AS1, PPP1R14C, PPP1R15A, PPP1R15B, PPP1R16A, PPP1R16B, PPP1R17, PPP1R18, PPP1R1C, PPP1R2, PPP1R21, PPP1R26, PPP1R26-AS1, PPP1R27, PPP1R35, PPP1R35-AS1, PPP1R36, PPP1R37, PPP1R3A, PPP1R3B, PPP1R3C, PPP1R3D,
PPP1R3E, PPP1R3F, PPP1R42, PPP1R7, PPP1R8, PPP1R9A, PPP1R9A-AS1, PPP1R9B, PPP2CA, PPP2CB, PPP2R1A, PPP2R1B, PPP2R2A, PPP2R2B, PPP2R2D, PPP2R3A, PPP2R3B, PPP2R3C, PPP2R5A, PPP2R5B, PPP2R5C, PPP2R5CP, PPP2R5D, PPP2R5E, PPP3CA,
PPP3CA-DT, PPP3CB, PPP3CB-AS1, PPP3CC, PPP3R1, PPP4C, PPP4R1, PPP4R2, PPP4R3A, PPP4R3B, PPP4R3B-DT, PPP4R4, PPP5C, PPP5D1P, PPP6C, PPP6R1, PPP6R2, PPP6R3, PPRC1, PPT1, PPT2, PPT2-EGFL8, PPTC7, PPWD1, PQBP1,
PRAC1, PRAC2, PRADC1, PRAF2, PRAG1, PRAME, PRAME-AS, PRANCR, PRAP1, PRC1, PRCC, PRCD, PRCP, PRDM1, PRDM10, PRDM10-DT, PRDM11, PRDM16, PRDM16-DT, PRDM2, PRDM4, PRDM5, PRDM6-AS1, PRDM8, PRDM8-AS1,
PRDX1, PRDX2, PRDX3, PRDX4, PRDX5, PRDX6, PREB, PRECSIT, PRELID1, PRELID2, PRELID3A, PRELID3B, PRELID3BP5, PREP, PREPL, PREX1, PREX2, PRF1, PRH1, PRH1-PRR4, PRICKLE1, PRICKLE2, PRICKLE2-AS3, PRICKLE2-DT, PRICKLE3,
PRIM1, PRIM2, PRIMPOL, PRKAA1, PRKAA2, PRKAB1, PRKAB1-AS1, PRKAB2, PRKACA, PRKACB, PRKAG1, PRKAG2, PRKAG2-AS2, PRKAG3, PRKAR1A, PRKAR1AP1, PRKAR1B, PRKAR1B-AS2, PRKAR2A, PRKAR2A-AS1, PRKAR2B, PRKCA, PRKCB, PRKCD, PRKCE,
PRKCG, PRKCH, PRKCH-AS2, PRKCI, PRKCQ, PRKCQ-AS1, PRKCSH, PRKCZ, PRKD1, PRKD2, PRKD3, PRKD3-DT, PRKDC, PRKG1, PRKG1-AS1, PRKG2, PRKN, PRKRA, PRKRIP1, PRLH, PRLR, PRMT1, PRMT2, PRMT2IP, PRMT3,
PRMT5, PRMT5-DT, PRMT6, PRMT7, PRMT9, PRND, PRNP, PRNT, PRO1804, PROB1, PROC, PROCA1, PRODHLP, PROM1, PROM2, PROP1, PRORP, PRORSD1P, PROS1, PROSER1, PROSER2, PROSER2-AS1, PROSER3, PROX1, PROX1-AS1,
PROZ, PRP4K, PRPF18, PRPF19, PRPF3, PRPF31, PRPF38A, PRPF38B, PRPF39, PRPF39-DT, PRPF4, PRPF40A, PRPF40B, PRPF6, PRPF8, PRPH, PRPS1, PRPS1P1, PRPS2, PRPSAP1, PRPSAP2, PRR11, PRR12, PRR13, PRR14,
PRR14L, PRR16, PRR18, PRR19, PRR25, PRR27, PRR29, PRR29-AS1, PRR3, PRR36, PRR4, PRR5, PRR5-ARHGAP8, PRR5L, PRR7, PRRC1, PRRC2A, PRRC2B, PRRC2C, PRRG2, PRRG4, PRRT1, PRRT1B, PRRT2, PRRT3,
PRRT3-AS1, PRRT4, PRRX1, PRSS12, PRSS16, PRSS22, PRSS23, PRSS27, PRSS3, PRSS30P, PRSS35, PRSS36, PRSS53, PRSS56, PRTFDC1, PRTG, PRTN3, PRUNE1, PRUNE2, PRX, PRXL2A, PRXL2B, PRXL2C, PSAP, PSAT1,
PSCA, PSD, PSD3, PSD3-AS1, PSD4, PSEN1, PSEN2, PSENEN, PSG3, PSG4, PSG8, PSIP1, PSKH1, PSMA1, PSMA2, PSMA3, PSMA3-AS1, PSMA4, PSMA5, PSMA6, PSMA7, PSMB1, PSMB10, PSMB11, PSMB2,
PSMB3, PSMB4, PSMB5, PSMB6, PSMB7, PSMB8, PSMB9, PSMC1, PSMC2, PSMC3, PSMC3IP, PSMC4, PSMC5, PSMC6, PSMD1, PSMD10, PSMD11, PSMD12, PSMD12P1, PSMD13, PSMD14, PSMD14-DT, PSMD2, PSMD3, PSMD4,
PSMD5, PSMD6, PSMD7, PSMD7-DT, PSMD8, PSMD9, PSME1, PSME2, PSME2P1, PSME3, PSME3IP1, PSME4, PSMF1, PSMG1, PSMG2, PSMG3, PSMG3-AS1, PSMG4, PSORS1C1, PSPC1, PSPH, PSRC1, PSTK, PSTPIP1, PTAR1,
PTBP1, PTBP2, PTBP3, PTCD1, PTCD2, PTCD3, PTCH1, PTCH2, PTCHD4, PTDSS1, PTDSS2, PTEN, PTENP1, PTENP1-AS, PTER, PTGDR2, PTGDS, PTGER1, PTGER3, PTGER4, PTGES, PTGES2, PTGES2-DT, PTGES3, PTGES3L,
PTGES3L-AARSD1, PTGFR, PTGFRN, PTGIR, PTGIS, PTGR2, PTGR3, PTGS1, PTGS2, PTH1R, PTH2R, PTHLH, PTK2, PTK2B, PTK6, PTK7, PTMA, PTOV1, PTOV1-AS1, PTP4A1, PTP4A2, PTP4A3, PTPA, PTPDC1, PTPMT1,
PTPN1, PTPN11, PTPN12, PTPN13, PTPN14, PTPN18, PTPN2, PTPN21, PTPN22, PTPN23, PTPN23-DT, PTPN3, PTPN4, PTPN5, PTPN6, PTPN7, PTPN9, PTPRA, PTPRB, PTPRD, PTPRD-AS1, PTPRD-DT, PTPRE, PTPRF, PTPRG,
PTPRG-AS1, PTPRH, PTPRK, PTPRM, PTPRN, PTPRN2, PTPRO, PTPRR, PTPRS, PTPRU, PTPRZ1, PTRH1, PTRH2, PTRHD1, PTS, PTTG1, PTTG1IP, PTX3, PUDP, PUF60, PUM1, PUM2, PUM3, PURA, PURB,
PURG, PUS1, PUS10, PUS3, PUS7, PUS7L, PUSL1, PVALB, PVALEF, PVR, PVRIG, PVT1, PWP1, PWWP2A, PWWP2B, PWWP3A, PWWP3B, PXDC1, PXDN, PXDNL, PXK, PXMP2, PXMP4, PXN, PXN-AS1,
PXT1, PXYLP1, PYCARD, PYCR1, PYCR2, PYCR3, PYGB, PYGM, PYGO1, PYGO2, PYM1, PYROXD1, PYROXD2, PYURF, PYY, QARS1, QDPR, QKI, QPCT, QPCTL, QPRT, QRFPR, QRICH1, QRSL1, QSER1,
QSOX1, QSOX2, QTGAL, QTMAN, QTMAN-AS1, QTRT1, QTRT2, R3HCC1, R3HCC1L, R3HDM1, R3HDM2, R3HDM2-DT, R3HDM4, R3HDML, RAB10, RAB11A, RAB11B, RAB11B-AS1, RAB11FIP1, RAB11FIP2, RAB11FIP3, RAB11FIP4, RAB11FIP5, RAB12, RAB13,
RAB14, RAB15, RAB17-DT, RAB18, RAB1A, RAB1B, RAB20, RAB21, RAB22A, RAB23, RAB24, RAB26, RAB27A, RAB27B, RAB28, RAB29, RAB2A, RAB2B, RAB30, RAB30-DT, RAB31, RAB32, RAB33A, RAB33B, RAB33B-AS1,
RAB34, RAB35, RAB35-AS1, RAB36, RAB37, RAB38, RAB39A, RAB3A, RAB3B, RAB3C, RAB3D, RAB3GAP1, RAB3GAP2, RAB3IL1, RAB3IP, RAB3IP-DT, RAB40B, RAB40C, RAB42, RAB43, RAB4A, RAB4A-AS1, RAB4B, RAB5A, RAB5B,
RAB5C, RAB5IF, RAB6A, RAB6B, RAB7A, RAB7B, RAB8A, RAB8B, RAB9A, RAB9B, RABAC1, RABEP1, RABEP2, RABEPK, RABGAP1, RABGAP1L, RABGAP1L-DT, RABGEF1, RABGGTA, RABGGTB, RABIF, RABL2A, RABL2B, RABL3, RABL6,
RAC1, RAC1P9, RAC2, RAC3, RACGAP1, RACK1, RACK1P1, RACK1P2, RAD1, RAD17, RAD18, RAD21, RAD21-AS1, RAD21L1, RAD23A, RAD23B, RAD50, RAD51, RAD51-AS1, RAD51AP1, RAD51AP2, RAD51B, RAD51C, RAD51D, RAD52
